Trisomy 4
Homo sapiens, DisGeNET, all sources

UMLS: C1519653
Class: Disease or Syndrome

Score below 0.1, mostly text-mined (16):
- KIT (KIT proto-oncogene, receptor tyrosine kinase)
- MYC (MYC proto-oncogene, bHLH transcription factor)
- FANCB (FA complementation group B)
- CD19 (CD19 molecule)
- CD33 (CD33 molecule)
- CEBPE (CCAAT enhancer binding protein epsilon)
- CSF3R (colony stimulating factor 3 receptor)
- ETV6 (ETS variant transcription factor 6)
- IGH (immunoglobulin heavy locus)
- IL3 (interleukin 3)
- IL7 (interleukin 7)
- ITGB2 (integrin subunit beta 2)
- NCAM1 (neural cell adhesion molecule 1)
- TP53 (tumor protein p53)
- MLLT10 (MLLT10 histone lysine methyltransferase DOT1L cofactor)
- LINC02605 (long independently transcribed non-coding RNA 2605)
